Gene list: TG(15:0/18:2(9Z,12Z)/18:4(6Z,9Z,12Z,15Z))
Species: Homo sapiens
Database: Harmonizome dataset HMDB Metabolites of Enzymes
Link: http://www.hmdb.ca/metabolites/HMDB43418
Set type: metabolite
Association: protein-metabolite associations by manual literature curation
Measurement: association by literature curation

Genes (34):
APOA1, APOA4, APOA5, APOB, APOC3, APOE, CD36, CEL, CES1, CETP, CPT1A, CPT1B, CPT2, DGAT1, DGAT2, LIPA, LIPC, LIPE, LIPF, LIPG, LPL, MGLL, MOGAT1, MOGAT2, MOGAT3,
MTTP, P4HB, PLB1, PNLIP, PNLIPRP1, PNLIPRP2, PNPLA3, PNPLA4, SLC27A1
